DNA replication checkpoint (GO:0000076)
Caenorhabditis elegans, WormEnrichr library GO Biological Process GeneRIF

Set type: genes linked to the term through PubMed papers that mention both

Genes (21):
- atm-1 (Serine/threonine-protein kinase ATM)
- cdc-48.1 (Transitional endoplasmic reticulum ATPase homolog 1)
- cdt-2 (WD_REPEATS_REGION domain-containing protein)
- chk-1 (Serine/threonine-protein kinase chk-1)
- clk-2 (Telomere length regulation protein clk-2)
- cul-2 (Cullin-2)
- drh-3 (Helicase ATP-binding domain-containing protein)
- fcd-2 (FANCD2)
- fncm-1 (FANCM (Fanconi anemia complex component M) homolog)
- let-23 (Receptor tyrosine-protein kinase let-23;receptor protein-tyrosine kinase)
- lrr-1 (PIF1/LRR1 pleckstrin homology domain-containing protein)
- mcm-4 (DNA replication licensing factor mcm-4)
- mdf-1 (uncharacterized protein)
- npl-4.1 (Nuclear protein localization protein 4 homolog 1)
- polh-1 (DNA polymerase eta)
- polk-1 (DNA polymerase kappa)
- rpa-1 (putative replication factor A 73 kDa subunit)
- spr-5 (Lysine-specific histone demethylase 1)
- ufd-1 (Ubiquitin fusion degradation protein 1 homolog)
- wrn-1 (ATP-dependent helicase wrn-1)
- ztf-8 (C2H2-type domain-containing protein)
